Organism: Candida tropicalis MYA-3404
Source: Gene Ontology annotations
Aspect: biological process
Evidence codes: IEA electronic annotation

Genes annotated directly: acts upstream of or within, IEA (16):
- HAP43 (Hap43p)
- RIM9 (Rim9p)
- VPS22 (ESCRT-II subunit protein)
- RIM21 (Rim21p)
- CTRG_06205 (acetate uptake transporter family protein)
- STP2 (Stp2p)
- SEF1 (Sef1p)
- HDA1 (histone deacetylase)
- ACH1 (acetyl-CoA hydrolase)
- PHR1 (Phr1p)
- VPS28 (ESCRT-I subunit protein)
- RIM101 (alkaline-responsive transcriptional regulator)
- DUR1,2 (bifunctional urea carboxylase/allophanate hydrolase)
- HAP2 (Hap2p)
- HAP5 (Hap5p)
- VPS36 (ESCRT-II subunit protein)

GO term: cellular response to alkaline pH
Any process that results in a change in state or activity of a cell (in terms of movement, secretion, enzyme production, gene expression, etc.) as a result of a pH stimulus with pH > 7. pH is a measure of the acidity or basicity of an aqueous solution.
Identifier: GO:0071469
Synonyms: cellular response to basic pH
Parent terms: is a response to alkaline pH; is a cellular response to pH
